Set: Talazoparib
Species: Homo sapiens
Database: Enrichr library MAGMA Drugs and Diseases
Set type: genes mapped to variants associated with a trait
Resource: https://github.com/nybell/drugsets/tree/main/DATA/GENESETS

Genes (11):
BRCA2 SLFN11 ATM PSMD4 IDH1 EGFR ERBB2 PTEN BRCA1 PARP1 PARP2
